# vulva cancer

Organism: Xenopus tropicalis
Source: Alliance of Genome Resources disease annotations
Evidence codes: IEA electronic annotation

A female reproductive organ cancer that is located in the vulva.

Associated genes (34):
- LOC101734387 (major histocompatibility complex class I-related gene protein-like): implicated via orthology, IEA based on HLA-A (Hsa)
- mhc1-uba5 (major histocompatibility complex, class 1, UB alpha chain, subfamily 5): implicated via orthology, IEA based on HLA-A (Hsa)
- mhc1-uba13.2 (major histocompatibility complex, class 1, UB alpha chain, subfamily 13, member 2): implicated via orthology, IEA based on HLA-A (Hsa)
- mhc2-dab (major histocompatibility complex, class II, DA beta): implicated via orthology, IEA based on HLA-DQB1 (Hsa), HLA-DRB1 (Hsa)
- mhc1-uba14 (major histocompatibility complex, class 1, UB alpha chain, subfamily 14): implicated via orthology, IEA based on HLA-A (Hsa)
- akt1 (AKT serine/threonine kinase 1): marker via orthology, IEA based on AKT1 (Hsa)
- mr1l (major histocompatibility complex, class I-related like): implicated via orthology, IEA based on HLA-A (Hsa)
- mhc1-uba6 (major histocompatibility complex, class 1, UB alpha chain, subfamily 6, member 1): implicated via orthology, IEA based on HLA-A (Hsa)
- mhc1-uba7.3 (major histocompatibility complex, class 1, UB alpha chain, subfamily 7, member 3): implicated via orthology, IEA based on HLA-A (Hsa)
- azgp1 (provisional) (alpha-2-glycoprotein 1, zinc-binding (provisional)): implicated via orthology, IEA based on HLA-A (Hsa)
- mhc1-uba13.5 (major histocompatibility complex, class 1, UB alpha chain, subfamily 13, member 5): implicated via orthology, IEA based on HLA-A (Hsa)
- mhc1-uba16.2 (major histocompatibility complex, class 1, UB alpha chain, subfamily 16 member 2): implicated via orthology, IEA based on HLA-A (Hsa)
- mhc1-uba16 (major histocompatibility complex, class 1, UB alpha chain, subfamily 16, member 1): implicated via orthology, IEA based on HLA-A (Hsa)
- mhc1-uda (major histocompatibility complex, class 1, UD alpha chain): implicated via orthology, IEA based on HLA-A (Hsa)
- mhc1-uaa (major histocompatibility complex, class I, UA alpha chain): implicated via orthology, IEA based on HLA-A (Hsa)
- mhc1-uba7.5 (major histocompatibility complex, class 1, UB alpha chain, subfamily 7, member 5): implicated via orthology, IEA based on HLA-A (Hsa)
- mhc1-uca (major histocompatibility complex, class 1, UC alpha chain): implicated via orthology, IEA based on HLA-A (Hsa)
- mhc1-uba7.2 (major histocompatibility complex, class 1, UB alpha chain, subfamily 7, member 2): implicated via orthology, IEA based on HLA-A (Hsa)
- nos3 (nitric oxide synthase 3): implicated via orthology, IEA based on NOS3 (Hsa)
- mhc1-uba13.4 (major histocompatibility complex, class 1, UB alpha chain, subfamily 13, member 4): implicated via orthology, IEA based on HLA-A (Hsa)
- mhc1-uba12 (major histocompatibility complex, class 1, UB alpha chain, subfamily 12): implicated via orthology, IEA based on HLA-A (Hsa)
- mmp13l (matrix metallopeptidase 13 (collagenase 3) like): marker via orthology, IEA based on MMP13 (Hsa)
- mhc1-uba1.2 (major histocompatibility complex, class 1, UB alpha chain, subfamily 1, member 2): implicated via orthology, IEA based on HLA-A (Hsa)
- mhc1-uba15 (major histocompatibility complex, class 1, UB alpha chain, subfamily 15): implicated via orthology, IEA based on HLA-A (Hsa)
- mhc1-uba13 (major histocompatibility complex, class 1, UB alpha chain, subfamily 13, member 1): implicated via orthology, IEA based on HLA-A (Hsa)
- mhc1-uba13.3 (major histocompatibility complex, class 1, UB alpha chain, subfamily 13, member 3): implicated via orthology, IEA based on HLA-A (Hsa)
- mhc1-uba16.4 (major histocompatibility complex, class 1, UB alpha chain, subfamily 16, member 4): implicated via orthology, IEA based on HLA-A (Hsa)
- mhc1-uba16.3 (major histocompatibility complex, class 1, UB alpha chain, subfamily 16, member 3): implicated via orthology, IEA based on HLA-A (Hsa)
- mhc1-uba2 (major histocompatibility complex, class 1, UB alpha chain, subfamily 2, member 1): implicated via orthology, IEA based on HLA-A (Hsa)
- LOC100490728 (major histocompatibility complex class I-related gene protein-like): implicated via orthology, IEA based on HLA-A (Hsa)
- mhc1-uba7.6 (major histocompatibility complex, class 1, UB alpha chain, subfamily 7, member 6): implicated via orthology, IEA based on HLA-A (Hsa)
- mhc1-uba4 (major histocompatibility complex, class 1, UB alpha chain, subfamily 4): implicated via orthology, IEA based on HLA-A (Hsa)
- mhc1-uba7.4 (major histocompatibility complex, class 1, UB alpha chain, subfamily 7, member 4): implicated via orthology, IEA based on HLA-A (Hsa)
- mhc1-uba2.2 (major histocompatibility complex, class 1, UB alpha chain, subfamily 2, member 2): implicated via orthology, IEA based on HLA-A (Hsa)

Further genes annotated to more specific terms (4):
cdc25a cdc25b cdc25c ywhaq

Identifier: DOID:1245
Synonyms: cancer of the vulva; cancer of vulva; Ca vulva; malignant neoplasm of vulva; malignant tumor of vulva; malignant vulvar tumor
Parent terms: is a female reproductive organ cancer; is a Vulvar Neoplasms
Child terms with annotated genes: vulva carcinoma (4)
